Organism: Homo sapiens
Source: Harmonizome dataset GO Biological Process Annotations 2023
Set type: biological process
Association: gene-biological process associations from curated gene annotations
Measurement: association by literature curation

Genes (12):
ACTN3, ATP2B4, CHP1, DYRK2, FHL2, GSK3B, HOMER2, HOMER3, MYOZ1, MYOZ2, PRNP, RCAN1

Gene list: negative regulation of calcineurin-mediated signaling
Link: http://amigo.geneontology.org/amigo/term/GO_0106057
